InterPro Predicted Protein Domain Annotations
Organism: Homo sapiens
Source: Harmonizome
Protein domains predicted for gene products based on sequence similarity to known domain signatures

Protein Spire2: SPIRE2
Lysosomal thioesterase PPT2: PPT2
DNA topoisomerase I, domain 1: TOP1, TOP1MT
Metalloprotease catalytic domain, predicted: YBEY
Protein MAATS1: CFAP91
Ribonuclease H2, subunit A: RNASEH2A
L-lactate dehydrogenase: LDHA, LDHAL6A, LDHAL6B, LDHB, LDHC
  disease cluster belonging to disease group metabolic (Genetic Association Database)
DNA topoisomerase I: TOP1, TOP1MT
Protein of unknown function DUF846, eukaryotic: TVP23A, TVP23B, TVP23C-CDRT4
Coactivator CBP, KIX domain: CREBBP, EP300
C8orf37 protein: CFAP418
Coactivator CBP, pKID: ATF1, CREB1, CREM
Centromere subunit L: CENPL
Domain of unknown function DUF4371: THAP12, ZBED8L, SCAND3, ZMYM1, ZMYM6
Protein polyglycylase TTLL10: TTLL10
Nonaspanin (TM9SF): TM9SF1, TM9SF2, TM9SF3, TM9SF4
Tissue plasminogen activator: PLAT
  disease cluster belonging to disease group cardiovascular (Genetic Association Database)
Mib-herc2: HECTD1, HERC2, MIB1, MIB2
Molybdenum cofactor sulfurase: MOCOS
CHAT domain: TTC28
Proteasome maturation factor UMP1: POMP
Protein of unknown function DUF866, eukaryotic: CZIB
Leiomodin-1: LMOD1
CMT1A duplicated region transcript 4 protein: CDRT4
5-Hydroxytryptamine 1E receptor: HTR1E
TFIIH subunit Tfb4/p34: GTF2H3
Chitinase insertion domain: CHI3L1, CHI3L2, CHIA, CHIT1, OVGP1
Nuclear receptor coactivator 1: NCOA1
TFIIH subunit Tfb1/p62: GTF2H1
Olfactory marker protein: OMP
